Organism: Homo sapiens
Source: ChEA3 tissue library, upper GI
Content: genes co-expressed with the factor in samples of this tissue

Co-expressed genes (300):
HMGB1P37, OR1N2, SOCS5P2, RP11-158I3.1, C16orf78, RP4-535B20.2, GDPD4, RP11-299H22.3, LRRC72, RPL23AP49, RP11-864G5.1, SPTSSB, MROH9, RPL7P24, RPL21P71, SLC12A3, DPPA2, STAP1, PTPRVP, RTL8B, TFCP2, HLA-DOA, APOBEC4, TNRC18P2, GRIK4,
AC092155.1, RP11-717K11.2, ZNF28, LHFPL3, SLC13A1, DET1, SYNPR, KRT42P, DMRTC1, OR7A5, BEND4, CHAMP1, CCDC141, BEST3, GREB1, THRB, KB-67B5.12, ADNP2, WNT9A, CTD-2349B8.1, EVA1A, CCDC40, CDK5RAP1, TRIM36, AP3M1,
RP11-432B6.3, DYDC2, FHL3, PDE9A, R3HDM2P2, DUS2, PPIL4, NDUFB5P1, FAH, RP3-393P12.1, CDC20B, DDX50, ANKRD12, MYCL, SRA1, COL20A1, MOB4, RP11-745O10.4, CFAP77, PUS7, SLC6A8, SLC52A3, AXDND1, HMGN2P46, GPN2,
CHST9, AKAP14, PLCB4, ZNF728, AC091493.1, NSD2, CRIPTO, CPVL, RPL7P6, DUSP19, LHX9, CARHSP1, DMRTC1B, IFNW1, PCDHGA9, VEZT, LRRC3B, ADO, DDX54, TMC8, MPP7, NDUFV3, RP11-56H7.2, HSP90AA2P, AC019097.7,
CTD-2509G16.1, POP5, PCDHAC1, TBC1D3F, LARP7P3, L34079.2, GCGR, RP11-470B22.1, KRT18P25, CTD-3233P19.7, RP11-777B9.1, TACR3, ABRACL, RPS10P28, IQCC, PTGDR2, LATS1, KRT8P40, REST, MEMO1, CDH26, RP11-44F21.4, ZNF347, GPATCH4, HNRNPH1P1,
KIAA0319, C11orf97, TRIP11, PCMTD1P2, LMO2, RGS17, LYN, MCUB, BMP8B, XXBAC-B33L19.15, DSG2, SRPK2P1, CCDC137, RP11-365D9.1, CTD-2027I19.2, ATP5PDP4, RP11-419L20.2, ZNF578, ATP5MC1P7, POLR3C, FAR1P1, TSLIG3B, AC008171.1, CRACR2B, RP3-405J10.5,
ZNF169, MAPK8IP2, GPATCH11, ZKSCAN4, RP11-491H9.3, OPRK1, P2RX6, OTUB2, MRRF, CCDC60, NADK, AC074117.13, TEX26, PSMA2, AC073135.8, CICP6, RPL35P1, ALOX5, MB21D2, GTF2A2, KRT18P29, CHRNB1, RP11-1029M24.1, SLC37A4, KCNQ2,
GRAMD2A, C3orf62, SYNGR2, MANF, FABP2, FSTL4, HRG, RIIAD1, SGCA, PLSCR1, SHE, PRSS2, CCDC86, RP11-392P7.1, STON2, SINHCAFP2, AC005176.2, RNF126, SKP2, WDR59, AC002310.13, JAM2, RP11-131K17.1, RP3-370M22.8, AGA,
AC005480.1, KCNA1, ERMAP, NKAPL, HBA2, LRRC55, APOLD1, SKP1, BCL7A, RP11-119H12.1, TRIM9, RP11-40B20.1, TNPO3, BEND3P1, C5orf22, ZHX1-C8orf76, UCHL3, ANKRD61, WDR49, HSD17B3, HNRNPA1P37, RP11-583F2.1, RP11-260N14.1, SHARPIN, RP11-75A9.3,
NAP1L4P1, ZNF85, SERPINB8, RPSAP1, ACTR3C, NSMCE1, SERF1B, SOX10, RP11-255B23.1, RP11-15J10.8, LARP1B, KCNN1, TAF1, ACE, SAXO4, RPS6P22, RP11-574K11.31, RAX2, PITPNA, WFDC2, FAIM, RPUSD4, SNX20, CTD-2312P21.1, ALCAM,
FHIP2B, GTF2IRD1P1, PDCD2, ZNF317, ELOCP22, TLR3, URAHP, FAM81B, FNBP1P1, SLC8A3, ERCC5, FANCA, CD58, PCDHB19P, C19orf33, SLC16A14, WDR5B, TSPAN31, RP1-130G2.1, AC008565.1, RPL23AP71, PHLDA3, NKX2-1, ADK, NISCH,
HAUS5, PRR5L, MRPS30, FBXL13, CDKN2A, RBM3, AC140076.1, BMS1P12, H3P4, FOXP3, CTD-2410N18.5, RP11-134G8.6, APAF1, SARNP, MLANA, RYK, CACNG2, CTD-2026D20.3, CAMK2G, SUPT7L, RP11-793H13.10, NOX3, SELENOF, FPGT, LRRC37B

Transcription factor: ZNF18 (zinc finger protein 18)
